Gene list: Papilloma
Species: Homo sapiens
Database: Harmonizome dataset DisGeNET Gene-Disease Associations
Description: A cell type benign neoplam that is composed_of epithelial tissue on papillae of vascularized connective tissue. (Human Disease Ontology, DOID_2615)
Link: https://www.disgenet.org/browser/0/1/0/C0030354
Set type: disease
Association: gene-disease associations curated from genetic association studies
Measurement: genetic association by data aggregation from genome-wide association and other genetic association studies

Genes (274):
ABCB6 ABCC11 ABCC8 ACAD8 ACTB AKT1 ALDH1A1 AMACR AMH APOE ARSF ATXN1 AURKA AVP B3GAT1 BCL2 BRAF BRCA1 BRMS1 CALR CASP3 CAT CAV1 CBLL2 CCL17
CCL18 CCL2 CCL20 CCL22 CCND1 CCND3 CCR5 CD19 CD200 CD200R1 CD274 CD28 CD34 CD44 CD68 CD69 CDK4 CDK6 CDKN1A CDKN2A CDKN2B CDKN3 CEACAM5 CHUK CISH
CKAP4 CLDN1 CLDN7 CLIC4 CLU CPVL CTTN CXCL8 DCN DCTN6 DDB2 DDIT4 DEFB106A DEFB106B DEK DNMT1 DNMT3B E2F1 EBP EDIL3 EGF EGFR ELANE ELAVL3 EPHB2
ERBB2 ERBB3 ERCC2 ERCC3 ERCC4 ERCC5 ESR1 FANCC FANCD2 FBXO4 FCGRT FGF10 FGF3 FGFR3 FHIT FOXP3 GEM GLB1 GLS GOLPH3 GPR55 GSTO1 HBE1 HGD HGF
HIF1A HLA-G HMGA1 HOXA9 HOXD13 HRAS ICAM1 IFI27 IFNA1 IFNA13 IFNA2 IFNA5 IFNB1 IFNG IGF1 IGFBP3 IL1A IL2RA IL6 IL7R ILF2 INTS2 ISG20 KCNH1 KCNIP3
KIR2DS1 KIR3DL1 KIR3DS1 KIT KLF10 KLK6 KLLN KLRC4-KLRK1 KLRK1 KRAS KRT14 KRT15 KRT5 LGR4 LMLN MAGI1 MAML1 MAP2K7 MAP3K8 MAPK1 MCL1 MDM2 MGMT MIB1 MKI67
MMP1 MMP9 MPP2 MPZ MSH3 MSMB MST1 MST1R MT-CO2 MUL1 MYB MYC NANOG NCOA4 NFIB NGFR NOTCH1 NQO1 NR0B1 NRAS NTRK1 ODC1 OGG1 OR2AG1 OTX2
PDLIM5 PDLIM7 PDXP PEG3 PGF PIK3CA PIK3CB PIK3CD PIK3CG PKD1 PLA2G4A PLAT PML PMP22 PORCN POU4F1 POU4F2 PPARG PPP1R12A PRKAR1A PRKN PSMD4 PSMD9 PSME3 PTEN
PTGES PTGS2 PXN PYCARD RAC1 RAD51 RALBP1 RARB RASA1 RASSF1 RB1 RIPK1 ROCK2 RPE65 S100A8 SCRIB SDC1 SDHB SDHC SDHD SEC14L2 SEC23B SERPINB2 SFN SFRP4
SLC2A1 SMAD7 SMARCB1 SMO SOD2 SOS1 SPRR1A SRSF1 SSRP1 ST8SIA4 STAT3 STS SULT2A1 TERT TGFA TGFB1 THBS1 TICAM2 TM7SF2 TMC6 TMC8 TMED7 TMED7-TICAM2 TMPRSS13 TNC
TP53 TP63 TRIM16 TRIM32 TRPM3 TSC2 TTR TXN TYR UBE2B UBE2E3 UBE2L3 UBE3A UQCRFS1 UVRAG VEGFA VHLL XIAP XPA XPC XYLT2 YAP1 ZAP70 ZNRD2
